Polycystin cation channel family (PCC)
Drosophila melanogaster, FlyBase gene groups

Identifier: FBgg0001949
Parent terms: subgroup of Non-selective cation channel subunits (NSCC)

Members (7):
- CG30048 (uncharacterized protein)
- brv3 (brivido-3)
- Pkd2 (Polycystic kidney disease 2)
- PRY (polycystine-related-Y)
- brv2 (brivido-2)
- CG42685 (uncharacterized protein)
- brv1 (brivido-1)
